# enteric smooth muscle cell differentiation

Organism: Gallus gallus
Source: Gene Ontology annotations
Aspect: biological process
Evidence codes: IEA electronic annotation

The process in which a relatively unspecialized cell acquires specialized features of a smooth muscle cell of the intestine.

Genes annotated directly (1):
- EDNRB (endothelin receptor type B): involved in, IEA

Identifier: GO:0035645
Synonyms: intestinal smooth muscle cell differentiation
Parent terms: is a smooth muscle cell differentiation; part of digestive tract development
